# 3'-5' RNA helicase activity

Organism: Mus musculus
Source: Gene Ontology annotations
Aspect: molecular function
Evidence codes: IBA biological aspect of ancestor; IDA direct assay; IEA electronic annotation; ISO sequence orthology; ISS sequence or structural similarity

Unwinding of an RNA helix in the 3' to 5' direction, driven by ATP hydrolysis.

Genes annotated directly (7):
- Aqr (aquarius): enables, IEA; ISO
- Dhx40 (DEAH-box helicase 40): enables, IBA
- Dhx9 (DExH-box helicase 9): enables, ISS; ISO
- Helz2 (helicase with zinc finger 2, transcriptional coactivator): enables, IEA
- Skic2 (SKI2 subunit of superkiller complex): enables, ISS; IEA; ISO
- Supv3l1 (suppressor of var1, 3-like 1 (S. cerevisiae)): enables, ISS; IEA; ISO
- Ythdc2 (YTH domain containing 2): enables, IDA PMID:29360036; IEA; ISO

Identifier: GO:0034458
Synonyms: 3' to 5' RNA helicase activity; ATP-dependent 3' to 5' RNA helicase activity; ATP-dependent 3'-5' RNA helicase activity
Parent terms: is a RNA helicase activity
